Phenotype: decreased lung endothelial cell proliferation
Species: Mus musculus
Database: Mouse Genome Informatics, Mammalian Phenotype annotations of single-gene genotypes
Description: reduced ability of an endothelial cell in the pulmonary vasculature to undergo expansion by cell division
Identifier: MP:0011140
Synonyms: decreased lung microvascular endothelial cell proliferation; decreased pulmonary endothelial cell proliferation; reduced lung microvascular endothelial cell proliferation; reduced pulmonary endothelial cell proliferation
Parent terms: is a decreased cell proliferation; is a abnormal lung endothelial cell proliferation

Genes whose perturbation gives this phenotype (4):
- Id1 (inhibitor of DNA binding 1, HLH protein): Id1<tm1Zhu>/Id1<tm1Zhu> PMID:17717145
- Cyp2c23 (cytochrome P450, family 2, subfamily c, polypeptide 23): Cyp2c23<Gt(OST85045)Lex>/Cyp2c23<Gt(OST85045)Lex> PMID:20178979
- Dcbld2 (discoidin, CUB and LCCL domain containing 2): Dcbld2<tm1.1Mhms>/Dcbld2<tm1.1Mhms> PMID:24177422
- Foxf1 (forkhead box F1): Foxf1<em1Vvk>/Foxf1<+> PMID:31199666
